Transcription factor: MAX (MYC associated transcriptional regulator X)
Species: Homo sapiens
Database: DoRothEA
Confidence scale: A (highest, curated) to E (lowest, predicted from motifs or co-expression)

Confidence C, negative mode of regulation (1):
NPRL3

Confidence C, positive mode of regulation (54):
- FAAP20 (FA core complex associated protein 20)
- NFATC2 (nuclear factor of activated T cells 2)
- PCBP1 (poly(rC) binding protein 1)
- PLEC (plectin)
- JADE2 (jade family PHD finger 2)
- STXBP1 (syntaxin binding protein 1)
- AP3D1 (adaptor related protein complex 3 subunit delta 1)
- PPP2R2C (protein phosphatase 2 regulatory subunit Bgamma)
- EVL (Enah/Vasp-like)
- KDM4B (lysine demethylase 4B)
- CCND1 (cyclin D1)
- RGS3 (regulator of G protein signaling 3)
- NOL4L (nucleolar protein 4 like)
- ACOT7 (acyl-CoA thioesterase 7)
- AGAP3 (ArfGAP with GTPase domain, ankyrin repeat and PH domain 3)
- FHL2 (four and a half LIM domains 2)
- SMAD3 (SMAD family member 3)
- PFKFB3 (6-phosphofructo-2-kinase/fructose-2,6-biphosphatase 3)
- GRAMD4 (GRAM domain containing 4)
- AGPAT3 (1-acylglycerol-3-phosphate O-acyltransferase 3)
- ABLIM2 (actin binding LIM protein family member 2)
- TBCD (tubulin folding cofactor D)
- ODC1 (ornithine decarboxylase 1)
- PLA2G6 (phospholipase A2 group VI)
- STAT3 (signal transducer and activator of transcription 3)
- CTBP2 (C-terminal binding protein 2)
- LMNA (lamin A/C)
- CREB5 (cAMP responsive element binding protein 5)
- RPS6KA2 (ribosomal protein S6 kinase A2)
- SMG6 (SMG6 nonsense mediated mRNA decay factor)
- CUEDC1 (CUE domain containing 1)
- SH3TC1 (SH3 domain and tetratricopeptide repeats 1)
- RAP1GAP2 (RAP1 GTPase activating protein 2)
- CAST (calpastatin)
- ARHGEF3 (Rho guanine nucleotide exchange factor 3)
- TSPAN18 (tetraspanin 18)
- DNM2 (dynamin 2)
- SH3KBP1 (SH3 domain containing kinase binding protein 1)
- AUTS2 (activator of transcription and developmental regulator AUTS2)
- PHC2 (polyhomeotic homolog 2)
- CCDC88C (coiled-coil and HOOK domain protein 88C)
- VGLL4 (vestigial like family member 4)
- KLC1 (kinesin light chain 1)
- PRKCZ (protein kinase C zeta)
- HMGN4 (high mobility group nucleosomal binding domain 4)
- INSR (insulin receptor)
- SERF2 (small EDRK-rich factor 2)
- KSR1 (kinase suppressor of ras 1)
- CDK6 (cyclin dependent kinase 6)
- GSN (gelsolin)
- NRXN2 (neurexin 2)
- ANKRD13B (ankyrin repeat domain 13B)
- KIAA0232 (KIAA0232)
- CYTH1 (cytohesin 1)
